# Met1-linked polyubiquitin deubiquitinase activity

Organism: Drosophila melanogaster
Source: Gene Ontology annotations
Aspect: molecular function
Evidence codes: IDA direct assay

Catalysis of the hydrolysis of ubiquitin units from Met1-linked (or linear) polyubiquitin chains.

Genes annotated directly (1):
- CYLD (Cylindromatosis): enables, IDA PMID:27702987

Identifier: GO:0061815
Synonyms: cysteine-type deubiquitinase activity, acting on linear ubiquitin; linear ubiquitin specific deubiquitinase activity; Met1 linkage specific DUB; ubiquitinyl hydrolase activity, acting on linear ubiquitin
Parent terms: is a cysteine-type deubiquitinase activity
